# PMC4612707 F5

Organism: Homo sapiens
Source: Enrichr library PFOCR Pathways 2023
Set type: genes read from a pathway figure of a published paper
Resource: https://pfocr.wikipathways.org/

Genes (12):
MDH1, MAL, PCK1, PGK1, TAL1, FBP1, TPI1, ENO2, IDH1, ENO1, ENO1B, ACO1

Study: PMC4612707
